NGA4 binding targets
Arabidopsis thaliana, Plant Cistrome DAP-seq (O'Malley et al. 2016)

Family: ABI3VP1
Product: AP2/B3-like transcriptional factor family protein
GEO sample: GSM1925007
Assay: DAP-seq on native, methylated leaf genomic DNA
Peaks: 2235
Target rule: peak summit from 1,000 bp upstream to 200 bp downstream of the gene start

Genes with a peak near their start (363):
2A6, ABIL1, AGD8, AGL57, AGL86, AGL99, AGP30, AKR4C11, ALY2, AMI1, AT1G02480, AT1G04910, AT1G04960, AT1G07190, AT1G07550, AT1G07560, AT1G10250, AT1G11410, AT1G14330, AT1G15200, AT1G15870, AT1G16570, AT1G17820, AT1G19530, AT1G19650,
AT1G19880, AT1G21610, AT1G22080, AT1G23640, AT1G25510, AT1G25520, AT1G28000, AT1G28610, AT1G29357, AT1G29420, AT1G29530, AT1G29540, AT1G29880, AT1G31670, AT1G31870, AT1G33415, AT1G34510, AT1G45234, AT1G48530, AT1G48540, AT1G51538, AT1G52590, AT1G53450, AT1G54670, AT1G55290,
AT1G56380, AT1G61970, AT1G62120, AT1G62421, AT1G62863, AT1G62978, AT1G64050, AT1G64500, AT1G64890, AT1G65870, AT1G66630, AT1G66640, AT1G67190, AT1G68875, AT1G70944, AT1G71730, AT1G71780, AT1G72020, AT1G77932, AT1G78750, AT1G78995, AT1G79010, AT1G79290, AT1G79780, AT1G80060,
AT1G80440, AT1G80570, AT1G80610, AT1G80620, AT2G01020, AT2G01021, AT2G01023, AT2G02910, AT2G15029, AT2G17033, AT2G20780, AT2G21250, AT2G21300, AT2G22580, AT2G23945, AT2G26360, AT2G26370, AT2G27410, AT2G28510, AT2G31610, AT2G32275, AT2G33845, AT2G33950, AT2G34280, AT2G34320,
AT2G35040, AT2G35050, AT2G36550, AT2G38790, AT2G39110, AT2G39795, AT2G40290, AT2G42640, AT2G42650, AT2G42930, AT2G43255, AT2G43465, AT2G43660, AT2G43670, AT2G44200, AT2G44930, AT2G45340, AT2G45910, AT2G47410, AT3G04200, AT3G04950, AT3G05540, AT3G07055, AT3G09162, AT3G10460,
AT3G13880, AT3G13940, AT3G13950, AT3G15358, AT3G15395, AT3G15530, AT3G15650, AT3G17020, AT3G17030, AT3G20640, AT3G21470, AT3G22100, AT3G24506, AT3G24508, AT3G24790, AT3G25850, AT3G28370, AT3G28420, AT3G28460, AT3G29385, AT3G32030, AT3G41761, AT3G43420, AT3G44716, AT3G47030,
AT3G48860, AT3G49142, AT3G50090, AT3G51450, AT3G53220, AT3G55640, AT3G56470, AT3G57280, AT3G57720, AT3G58060, AT3G58390, AT3G58540, AT3G58600, AT3G59840, AT3G62790, AT4G00530, AT4G01380, AT4G02190, AT4G03285, AT4G03290, AT4G03450, AT4G10150, AT4G10740, AT4G15030, AT4G15830,
AT4G16470, AT4G16475, AT4G17098, AT4G17453, AT4G18255, AT4G19470, AT4G24930, AT4G26980, AT4G27050, AT4G29270, AT4G30320, AT4G31440, AT4G31790, AT4G32420, AT4G32430, AT4G33860, AT4G33980, AT4G34910, AT4G36170, AT4G36700, AT4G37850, AT4G39160, AT4G39753, AT4G39985, AT5G01590,
AT5G01950, AT5G04060, AT5G04810, AT5G07675, AT5G08305, AT5G09345, AT5G10340, AT5G13070, AT5G14370, AT5G14495, AT5G14600, AT5G17262, AT5G18540, AT5G18755, AT5G20181, AT5G24190, AT5G25440, AT5G29210, AT5G35450, AT5G40900, AT5G42760, AT5G43535, AT5G48350, AT5G49390, AT5G50110,
AT5G50990, AT5G53451, AT5G53895, AT5G55430, AT5G56940, AT5G57640, AT5G59260, AT5G59385, AT5G60022, AT5G61280, AT5G61470, AT5G62750, AT5G63952, AT5G63960, AT5G65400, AT5G66260, AT5G66430, BG1, bZIP42, CAX2, CBSX5, CDF1, CEP1, CHR24, CHX4,
CI51, CIPK21, CKX6, CLL2, COX10, CP31B, CRF4, CSLD2, CYCH;1, CYP72A11, CYP86C1, CZF1, DAZ2, DCF, DEAR2, DGR1, DREB26, DUR, EIF3C, EIF4E, emb1027, ERMO2, FLA11, FMO GS-OX1, FT,
GLP9, GLUR2, HB2, HCC1, HINT3, HOL3, HPR, HSFA9, HVA22A, HY5, IAA32, ICME-LIKE1, IDL1, IKU1, INT4, IQD20, LACS7, LCR23, LCR36, Lhca5, LLG2, LNG1, LP1, LPA2, LTA2,
MES13, MGH3, MIM, MIR160a, MIR417, MIR419, MIR867, MLO13, MOP10, MPK2, MTO1, NAC086, NAP5, NdhM, NIC1, NSN1, PAO1, PAP6, PARC6, PELPK1, PHR1, PHT3;2, PLDALPHA2, PP2-A12, PRA1.B5,
PREP1, PRIN2, PRXQ, PUR ALPHA-1, QQT2, RABE1e, RBL5, RBL6, REV7, RFC3, RGLG1, RH39, RHD3, RLP21, RLP25, RLP31, RLP44, RTM3, RWA4, SAD2, SD2-5, SGA2, SIP1A, SPL12, SRS6,
SUS2, SYP52, TCP11, TH7, TOC33, TPR15, TPS10, TRM5, UBP22, VCS, WEE1, WNK7, XTH12
